# post-Golgi vesicle-mediated transport

Organism: Sus scrofa
Source: Gene Ontology annotations
Aspect: biological process
Evidence codes: IBA biological aspect of ancestor; IEA electronic annotation

The directed movement of substances from the Golgi to other parts of the cell, including organelles and the plasma membrane, mediated by small transport vesicles.

Genes annotated directly (4):
- MYO1B (myosin IB): involved in, IEA
- MYO5A (myosin VA): involved in, IEA
- RABIF (RAB interacting factor): involved in, IBA
- RP2 (RP2 activator of ARL3 GTPase): involved in, IBA

Further genes annotated to more specific terms (67):
ANK3, ANKFY1, AP1AR, AP1G1, AP1M1, AP1M2, AP2M1, AP3D1, AP3M1, AP3S1, AP3S2, AP4M1, ARFGEF2, ARFRP1, ARL3, BLZF1, CCDC22, CCDC91, CCDC93, CEP19, CLN3, COMMD1, DOP1A, DOP1B, EPS15,
EXOC1, EXOC2, EXOC4, EXOC6, EXOC6B, EXOC8, GAK, GBF1, GGA1, GGA2, GGA3, GOLGA4, GOLGA7, GOLPH3L, IGF2R, KLHL20, KRT18, LAMP1, LAPTM5, LLGL2, M6PR, NSF, OPTN, PHAF1, PREPL,
RAB11FIP3, RAB13, RAB14, RAB26, RAB34, RABEP1, RBSN, SEC16A, SPTBN1, STXBP5, STXBP5L, SYS1, VAMP5, VAMP7, VPS35L, VTI1A, VTI1B

Identifier: GO:0006892
Synonyms: post-Golgi transport
Parent terms: is a Golgi vesicle transport
Child terms with annotated genes: Golgi to plasma membrane transport (40); Golgi to endosome transport (9); Golgi to vacuole transport (20)
